Organism: Mus musculus
Source: CellMarker 2.0
Tissue: Artery
Condition: normal

Marker genes (7):
- Ms4a: experiment (PMID 35023642)
- Cd81 (CD81 antigen): experiment (PMID 35023642)
- Gas6 (growth arrest specific 6): experiment (PMID 35023642)
- Cbr2 (carbonyl reductase 2): experiment (PMID 35023642)
- Apoe (apolipoprotein E): experiment (PMID 35023642)
- Cx3cr1 (C-X3-C motif chemokine receptor 1): experiment (PMID 35023642)
- Lyve1 (lymphatic vessel endothelial hyaluronan receptor 1): experiment (PMID 35023642)

Cell type: Resident macrophage, Artery
Papers: Single-Cell RNA Sequencing Reveals the Temporal Diversity and Dynamics of Cardiac Immunity after Myocardial Infarction. Small methods 2022 (PMID 35023642)
